GO term: polycystin complex
Species: Gallus gallus
Database: Gene Ontology annotations
Description: A stable heterodimeric complex composed of polycystin-1 and polycystin-2.
Identifier: GO:0002133
Parent terms: is a protein-containing complex
Aspect: cellular component
Evidence codes: IEA electronic annotation

Genes annotated directly (1):
- PKD1 (polycystin 1, transient receptor potential channel interacting): part of, IEA
